GO term: porphyrin-containing compound catabolic process
Species: Gallus gallus
Database: Gene Ontology annotations
Description: The chemical reactions and pathways resulting in the breakdown of any member of a large group of derivatives or analogs of porphyrin. Porphyrin consists of a ring of four pyrrole nuclei linked each to the next at their alpha positions through a methine group.
Identifier: GO:0006787
Parent terms: is a porphyrin-containing compound metabolic process; is a tetrapyrrole catabolic process
Child terms with annotated genes: heme oxidation (2); heme catabolic process (2)
Aspect: biological process
Evidence codes: IEA electronic annotation

Genes annotated directly (1):
- UROD (uroporphyrinogen decarboxylase): involved in, IEA

Further genes annotated to more specific terms (3):
- HMOX2 (heme oxygenase 2)
- HMOX1 (heme oxygenase 1)
- BLVRA (biliverdin reductase A)
